GO Biological Process Annotations 2025
Organism: Homo sapiens
Source: Harmonizome
curated annotations of genes with biological processes

## neural plate axis specification
The pattern specification process in which the axes of the nervous system are established. (Gene Ontology, GO_0021997)
Genes: PTCH1

## pyrimidine ribonucleoside catabolic process
The chemical reactions and pathways resulting in the breakdown of any ribonucleoside, a nucleoside in which a pyrimidine base is linked to a ribose (beta-D-ribofuranose) molecule. (Gene Ontology, GO_0046133)
Genes: UPP1, UPP2

## tryptophan transport
The directed movement of tryptophan, 2-amino-3-(1H-indol-3-yl)propanoic acid, into, out of or within a cell, or between cells, by means of some agent such as a transporter or pore. (Gene Ontology, GO_0015827)
Genes: SLC36A4, SLC3A2, SLC7A5, SLC7A8

## peptide antigen stabilization
Any process involved in maintaining the structure and integrity of a peptide antigen and preventing it from being degraded. (Gene Ontology, GO_0050823)
Genes: TAPBP

## regulation of tRNA stability
Genes: METTL1, NSUN2, RNASEH1, TRDMT1

## ADP metabolic process
The chemical reactions and pathways involving ADP, adenosine 5'-diphosphate. (Gene Ontology, GO_0046031)
Genes: AK2, AK5, BAD

## spliceosome-depend formation of circular RNA
Genes: ILF3, QKI, RBM20, ZC3H14

## regulation of mast cell apoptotic process
Any process that modulates the frequency, rate, or extent of mast cell apoptotic process. (Gene Ontology, GO_0033025)
Genes: ADAM17

## metanephric podocyte differentiation
Genes: NPHS2

## regulation of monoatomic anion transport
Genes: ABCB1, ATP8B1, CA2, PDZK1, RAB43, STC1

## brexanolone catabolic process
Genes: HSD17B6

## regulation of oocyte maturation
Any process that modulates the frequency, rate or extent of oocyte maturation. (Gene Ontology, GO_1900193)
Genes: BNC1, NPPC, SIRT2, WEE2

## positive regulation of gonadotropin secretion
Any process that activates or increases the frequency, rate or extent of the regulated release of a gonadotropin. (Gene Ontology, GO_0032278)
Genes: INHA, INHBA, INHBB

## cellular response to ether
Genes: AKT1, GOLPH3, LARP1, ZC3H12A, ZNF683

## spliceosomal complex disassembly
Disassembly of a spliceosomal complex with the ATP-dependent release of the product RNAs, one of which is composed of the joined exons. In cis splicing, the other product is the excised sequence, often a single intron, in a lariat structure. (Gene Ontology, GO_0000390)
Genes: DNAJC17, TFIP11

## RNA surveillance
The set of processes involved in identifying and degrading defective or aberrant RNAs. (Gene Ontology, GO_0071025)
Genes: TRNT1, WDR82, ZC3H4

## micturition
The regulation of body fluids process in which parasympathetic nerves stimulate the bladder wall muscle to contract and expel urine from the body. (Gene Ontology, GO_0060073)
Genes: CHRNA3, CHRNB2, CHRNB4, KCNMA1

## regulation of skeletal muscle tissue development
Any process that modulates the frequency, rate or extent of skeletal muscle tissue development. (Gene Ontology, GO_0048641)
Genes: FLOT1, MEF2C, MEGF10, TGFB1, USP19

## regulation of oligodendrocyte progenitor proliferation
Any process that modulates the frequency, rate or extent of oligodendrocyte progenitor proliferation. (Gene Ontology, GO_0070445)
Genes: LRP2, PTPRZ1, SIRT2

## regulation of phospholipid efflux
Any process that modulates the frequency, rate or extent of phospholipid efflux. (Gene Ontology, GO_1902994)
Genes: ABCA3, ABCA7, APOA1, APOE

## basophil activation involved in immune response
A change in morphology and behavior of a basophil resulting from exposure to a cytokine, chemokine, soluble factor, or to (at least in mammals) an antigen which the basophil has specifically bound via IgE bound to Fc-epsilonRI receptors, leading to the initiation or perpetuation of an immune response. (Gene Ontology, GO_0002276)
Genes: ENPP3, KARS1

## cysteine metabolic process
The chemical reactions and pathways involving cysteine, 2-amino-3-mercaptopropanoic acid. (Gene Ontology, GO_0006534)
Genes: CDO1, GCLC, GGT1, LOC102724560, VSIG2

## regulation of interleukin-18-mediated signaling pathway
Genes: CASP4, CYLD, NLRP6, TMED7-TICAM2

## positive regulation of caveolin-mediated endocytosis
Any process that activates or increases the frequency, rate or extent of caveolin-mediated endocytosis. (Gene Ontology, GO_2001288)
Genes: CLN3, NEDD4L

## alpha-tubulin acetylation
The addition of an acetyl group to the lysine 40 residue of alpha-tubulin. (Gene Ontology, GO_0071929)
Genes: ATAT1

## isoprenoid transport
The directed movement of isoprenoids into, out of or within a cell, or between cells, by means of some agent such as a transporter or pore. Isoprenoids comprise a group of compounds containing or derived from linked isoprene (3-methyl-2-butenylene) residues. (Gene Ontology, GO_0046864)
Genes: ABCB1

## signal clustering
Grouping of multiple copies of a signal at a cellular location. May promote receptor clustering and alter the signal transduction response. (Gene Ontology, GO_1990256)
Genes: SEMA5A

## kidney vasculature development
The process whose specific outcome is the progression of the vasculature of the kidney over time, from its formation to the mature structure. (Gene Ontology, GO_0061440)
Genes: ANGPT1, ANGPT2, TEK

## tRNA wobble position uridine thiolation
The process in which a uridine residue at position 34 in the anticodon of a tRNA is post-transcriptionally thiolated at the C2 position. This process involves transfer of a sulfur from cysteine to position C2 by several steps. (Gene Ontology, GO_0002143)
Genes: CTU1, CTU2, MOCS3, TRMU

## protein K6-linked deubiquitination
A protein deubiquitination process in which a K6-linked ubiquitin chain, i.e. a polymer of ubiquitin formed by linkages between lysine residues at position 6 of the ubiquitin monomers, is removed from a protein. (Gene Ontology, GO_0044313)
Genes: OTUD3, USP13, USP30

